Organism: Sus scrofa
Source: Gene Ontology annotations
Aspect: biological process
Evidence codes: IBA biological aspect of ancestor; IEA electronic annotation

Genes annotated directly (4):
- CKB (creatine kinase B): involved in, IEA; IBA
- CKM (creatine kinase, M-type): involved in, IEA; IBA
- CKMT1A (creatine kinase, mitochondrial 1A): involved in, IEA; IBA
- CKMT2 (creatine kinase, mitochondrial 2): involved in, IEA

GO term: phosphocreatine biosynthetic process
The chemical reactions and pathways resulting in the formation of phosphocreatine, a phosphagen of creatine which is synthesized and broken down by creatine phosphokinase.
Identifier: GO:0046314
Synonyms: phosphocreatine anabolism; phosphocreatine biosynthesis; phosphocreatine formation; phosphocreatine synthesis
Parent terms: is a phosphocreatine metabolic process; is a phosphagen biosynthetic process
